# arginine biosynthesis

Organism: Saccharomyces cerevisiae
Source: YeastCyc, ConsensusPathDB

Genes (10):
CPA2, CPA1, ARG3, ARG8, ARG7, URA2, ARG2, ARG56, ARG4, ARG1
